Gene set: PMC4685214 F1
Species: Homo sapiens
Database: Enrichr library PFOCR Pathways 2023
Study: PMC4685214
Set type: genes read from a pathway figure of a published paper
Resource: https://pfocr.wikipathways.org/

Genes (19):
CYP19A1, NR5A2, PGR, EREG, MAPK14, EGFR, AREG, BRAF, CYP11A1, STAR, HAS2, PTGS2, CEBPB, FSHR, TNFAIP6, MAPK1, PTX3, MAPK3, SRC
